PMC10351128-12943 2023 1816 MOESM1 ESM.pdf-5-REL REL
Homo sapiens, Enrichr library Rummagene transcription factors

Study: PMC10351128
Set type: gene sets mined from supplementary tables of open-access papers
Resource: https://rummagene.com/

Genes (44):
- BBS1 (Bardet-Biedl syndrome 1)
- PRKAR1B (protein kinase cAMP-dependent type I regulatory subunit beta)
- COX6B1 (cytochrome c oxidase subunit 6B1)
- IL2RA (interleukin 2 receptor subunit alpha)
- ETS1 (ETS proto-oncogene 1, transcription factor)
- TLR7 (toll like receptor 7)
- POLR2H (RNA polymerase II, I and III subunit H)
- TYMP (thymidine phosphorylase)
- TGFB2 (transforming growth factor beta 2)
- HLA-DRB1 (major histocompatibility complex, class II, DR beta 1)
- APP (amyloid beta precursor protein)
- MCM4 (minichromosome maintenance complex component 4)
- IL2RG (interleukin 2 receptor subunit gamma)
- PRKCD (protein kinase C delta)
- SMAD3 (SMAD family member 3)
- COL1A2 (collagen type I alpha 2 chain)
- NDUFA1 (NADH:ubiquinone oxidoreductase subunit A1)
- CASP1 (caspase 1)
- HLA-DRB4 (major histocompatibility complex, class II, DR beta 4)
- BAD (BCL2 associated agonist of cell death)
- C1QBP (complement C1q binding protein)
- IL1R1 (interleukin 1 receptor type 1)
- HLA-DRB5 (major histocompatibility complex, class II, DR beta 5)
- PDGFC (platelet derived growth factor C)
- AKT2 (AKT serine/threonine kinase 2)
- PIK3CD (phosphatidylinositol-4,5-bisphosphate 3-kinase catalytic subunit delta)
- PHGDH (phosphoglycerate dehydrogenase)
- VCAM1 (vascular cell adhesion molecule 1)
- NUMBL (NUMB like endocytic adaptor protein)
- IFNGR2 (interferon gamma receptor 2)
- IL21R (interleukin 21 receptor)
- TUBB (tubulin beta class I)
- ANXA1 (annexin A1)
- IL17RA (interleukin 17 receptor A)
- STMN1 (stathmin 1)
- HLA-DRB3 (major histocompatibility complex, class II, DR beta 3)
- HDAC6 (histone deacetylase 6)
- TNKS (tankyrase)
- FGF18 (fibroblast growth factor 18)
- CSF2RB (colony stimulating factor 2 receptor subunit beta)
- FLT1 (fms related receptor tyrosine kinase 1)
- PSMC4 (proteasome 26S subunit, ATPase 4)
- APLNR (apelin receptor)
- FGFR1 (fibroblast growth factor receptor 1)
